Organism: Homo sapiens
Source: DisGeNET, all sources
Class: Anatomical Abnormality

Score 0.1 to 0.3 (27):
- ACOX1 (acyl-CoA oxidase 1)
- ABCD1 (ATP binding cassette subfamily D member 1)
- KIF1A (kinesin family member 1A)
- DARS1 (aspartyl-tRNA synthetase 1)
- DPAGT1 (dolichyl-phosphate N-acetylglucosaminephosphotransferase 1)
- ATN1 (atrophin 1)
- EZH2 (enhancer of zeste 2 polycomb repressive complex 2 subunit)
- HNRNPK (heterogeneous nuclear ribonucleoprotein K)
- PMM2 (phosphomannomutase 2)
- PURA (purine rich element binding protein A)
- TBX3 (T-box transcription factor 3)
- TCF20 (transcription factor 20)
- SLC35A2 (solute carrier family 35 member A2)
- PEX3 (peroxisomal biogenesis factor 3)
- MAN1B1 (mannosidase alpha class 1B member 1)
- INTU (inturned planar cell polarity protein)
- WAC (WW domain containing adaptor with coiled-coil)
- PIGT (phosphatidylinositol glycan anchor biosynthesis class T)
- ALG12 (ALG12 alpha-1,6-mannosyltransferase)
- ALG9 (ALG9 alpha-1,2-mannosyltransferase)
- UBA5 (ubiquitin like modifier activating enzyme 5)
- SLC25A46 (solute carrier family 25 member 46)
- RFT1 (RFT1 glycolipid translocator homolog)
- COG7 (component of oligomeric golgi complex 7)
- EBF3 (EBF transcription factor 3)
- ALG11 (ALG11 alpha-1,2-mannosyltransferase)
- NPHP3-ACAD11 (NPHP3-ACAD11 readthrough (NMD candidate))

Disease: Inversion of nipple (disorder)
UMLS: C0269269
